chromosome segregation (GO:0007059)
Rattus norvegicus, miEAA, GO Annotations indirect mature

microRNAs (1):
- rno-miR-9a-5p
